Organism: Homo sapiens
Source: miEAA, miRPathDB KEGG mature

microRNAs (67):
- hsa-miR-466
- hsa-miR-133b
- hsa-miR-200c-3p
- hsa-miR-34a-5p
- hsa-miR-29b-3p
- hsa-miR-1202
- hsa-miR-6867-5p
- hsa-miR-497-5p
- hsa-miR-450a-2-3p
- hsa-miR-574-3p
- hsa-miR-1-3p
- hsa-miR-6802-5p
- hsa-miR-15b-5p
- hsa-miR-585-3p
- hsa-miR-2117
- hsa-miR-4720-5p
- hsa-miR-214-3p
- hsa-miR-143-3p
- hsa-miR-23b-3p
- hsa-miR-124-3p
- hsa-miR-126-3p
- hsa-miR-30c-5p
- hsa-miR-7-5p
- hsa-miR-3134
- hsa-miR-144-5p
- hsa-miR-5588-5p
- hsa-miR-224-5p
- hsa-miR-148a-3p
- hsa-miR-424-5p
- hsa-miR-155-5p
- hsa-miR-133a-5p
- hsa-miR-2278
- hsa-miR-132-3p
- hsa-miR-1295b-5p
- hsa-miR-196b-3p
- hsa-miR-4799-3p
- hsa-miR-524-3p
- hsa-miR-146a-5p
- hsa-miR-6743-3p
- hsa-miR-185-5p
- hsa-miR-219a-5p
- hsa-miR-145-5p
- hsa-miR-525-3p
- hsa-miR-4260
- hsa-miR-135a-5p
- hsa-miR-200b-3p
- hsa-miR-1233-5p
- hsa-miR-7109-3p
- hsa-miR-5572
- hsa-miR-4734
- hsa-miR-2467-5p
- hsa-miR-152-3p
- hsa-miR-6763-3p
- hsa-let-7a-5p
- hsa-miR-664b-5p
- hsa-miR-101-3p
- hsa-miR-580-5p
- hsa-miR-6818-5p
- hsa-miR-188-5p
- hsa-miR-193b-3p
- hsa-miR-7-1-3p
- hsa-miR-34c-5p
- hsa-miR-3151-3p
- hsa-miR-3972
- hsa-miR-4643
- hsa-miR-6785-3p
- hsa-miR-6786-3p

microRNA set: Regulation of actin cytoskeleton
